gene expression level reduced
Caenorhabditis elegans, WormBase phenotype annotations

Animals exhibit a decrease in the intensity of expression of a gene product compared to that observed in control animals.

Identifier: WBPhenotype:0000134
Parent terms: is a gene expression level abnormal
Child terms with annotated genes: tRNA expression decreased (2)

Genes whose perturbation gives this phenotype (94):
- 21ur-5298 (ncRNA): (allele) WBPaper00039822
- adt-2 (A disintegrin and metalloproteinase with thrombospondin motifs adt-2;Peptidase M12B domain-containing protein): (RNAi) WBPaper00038069
- aha-1 (Aryl hydrocarbon receptor nuclear translocator homolog): (RNAi) WBPaper00031018
- apl-1 (Amyloid-beta-like protein): (RNAi) WBPaper00036739
- atp-4 (ATP synthase-coupling factor 6, mitochondrial): (RNAi) WBPaper00065341
- bir-1 (Chromosomal passenger complex protein bir-1): (RNAi) WBPaper00005853
- C08F8.10 (ncRNA): (allele) WBPaper00035106
- cebp-1 (CCAAT/enhancer-binding protein homolog 1): (allele) WBPaper00048704
- ced-1 (Cell death abnormality protein 1): (allele) WBPaper00032003
- ceh-1 (Homeobox protein ceh-1): (allele) WBPaper00050371
- ceh-16 (Homeobox protein engrailed-like ceh-16): (RNAi) WBPaper00024903
- ceh-17 (Homeobox protein ceh-17): (allele) WBPaper00050371
- ceh-38 (Homeobox protein ceh-38;One cut domain family member): (allele) WBPaper00050371
- ceh-39 (Homeobox protein ceh-39): (allele) WBPaper00050371
- cep-1 (Transcription factor cep-1): (allele) WBPaper00035965
- cki-1 (Cyclin-dependent kinase inhibitor 1): (allele) WBPaper00034720
- cki-2 (Cyclin-dependent kinase inhibitor domain-containing protein): (allele) WBPaper00040043
- clec-178 (C-type lectin domain-containing protein): (RNAi) WBPaper00024981; (RNAi) WBPaper00067103
- daf-11 (Receptor-type guanylate cyclase daf-11;guanylate cyclase): (allele) WBPaper00035254
- daf-12 (Nuclear hormone receptor HR3;Nuclear hormone receptor family member daf-12): (RNAi) WBPaper00031480; (RNAi) WBPaper00036739
- daf-16 (Forkhead box protein O): (allele) WBPaper00032232; (allele) WBPaper00052856; (RNAi) WBPaper00031480
- daf-19 (RFX-like transcription factor daf-19): (allele) WBPaper00003977; (allele) WBPaper00050371
- daf-2 (Insulin-like receptor subunit beta;Protein kinase domain-containing protein;receptor protein-tyrosine kinase): (RNAi) WBPaper00041520
- eaf-1 (Ell-associated factor Eaf): (allele) WBPaper00040146
- efl-1 (E2F/DP family winged-helix DNA-binding domain-containing protein): (RNAi) WBPaper00031554
- egl-20 (Protein Wnt): (allele) WBPaper00031356
- egl-46 (Transcription factor egl-46): (allele) WBPaper00045993
- egl-8 (1-phosphatidylinositol 4,5-bisphosphate phosphodiesterase;1-phosphatidylinositol 4,5-bisphosphate phosphodiesterase beta egl-8;Phosphoinositide phospholipase C): (RNAi) WBPaper00036653
- elt-2 (Transcription factor elt-2): (RNAi) WBPaper00044091
- elt-3 (Transcription factor elt-3): (allele) WBPaper00032031; (RNAi) WBPaper00032031
- eor-1 (C2H2-type domain-containing protein;Zinc finger protein): (allele) WBPaper00054564
- ets-4 (Transcription factor ets-4): (allele) WBPaper00048704
- F47F6.11 (ncRNA): (allele) WBPaper00036739
- ftn-1 (Ferritin): (allele) WBPaper00064473
- gcn-1 (TOG domain-containing protein): (allele) WBPaper00035654
- glp-4 (Valine--tRNA ligase): (allele) WBPaper00040043
- hbl-1 (C2H2-type domain-containing protein;Hunchback-like protein): (allele) WBPaper00036739
- hda-1 (Histone deacetylase 1): (RNAi) WBPaper00061826
- hif-1 (Hypoxia-inducible factor 1;PAS domain-containing protein): (RNAi) WBPaper00031018
- hizr-1 (High zinc activated nuclear receptor protein): (allele) WBPaper00050830
- hlh-1 (Myoblast determination protein 1 homolog): (allele) WBPaper00064214
- hlh-17 (Helix-loop-helix protein 17): (allele) WBPaper00039822
- hlh-2 (Helix-loop-helix protein hlh-2): (allele) WBPaper00061826
- hlh-8 (Twist-related protein): (allele) WBPaper00036744
- hrg-2 (GST C-terminal domain-containing protein): (allele) WBPaper00040730
- hsf-1 (Heat shock transcription factor hsf-1): (allele) WBPaper00050199
- iglr-2 (Immunoglobulin domain and leucine-rich repeat-containing protein 2): (allele) WBPaper00049467
- lab-1 (Long arms of the bivalent protein 1): (allele) WBPaper00032269
- lag-1 (Suppressor of hairless protein homolog): (RNAi) WBPaper00025235
- lbp-5 (Fatty acid-binding protein homolog 5): (allele) WBPaper00039781
- let-7 (ncRNA): (allele) WBPaper00036739
- lex-1 (Tat-binding homolog 7): (allele) WB:WBVar00146379; (allele) WB:WBVar00146385; (allele) WB:WBVar00146386
- lin-29 (C2H2-type domain-containing protein;Zinc finger transcription factor lin-29): (allele) WBPaper00036739; (RNAi) WBPaper00036739
- lin-41 (Protein lin-41): (allele) WBPaper00036739
- lin-42 (PAS domain-containing protein;Period protein homolog lin-42): (allele) WBPaper00036739
- lir-1 (BED-type domain-containing protein;LIn-26 Related): (RNAi) WBPaper00061724
- lpd-2 (LiPid Depleted): (RNAi) WBPaper00005707
- mab-9 (T-box protein 12): (allele) WBPaper00031616
- mig-15 (Serine/threonine-protein kinase mig-15): (allele) WBPaper00006110
- mir-64 (ncRNA): (allele) WBPaper00035654
- mir-65 (ncRNA): (allele) WBPaper00035654
- nck-1 (NCK (Non-Catalytic region of tyrosine Kinase) adaptor protein family): (allele) WBPaper00038275
- nhr-102 (Nuclear Hormone Receptor family): (allele) WBPaper00050371
- nhr-142 (Nuclear Hormone Receptor family): (allele) WBPaper00050371
- nhr-23 (Nuclear hormone receptor family member nhr-23): (RNAi) WBPaper00036739
- nhr-25 (Nuclear hormone receptor family member nhr-25): (allele) WBPaper00036739; (RNAi) WBPaper00036739
- nhr-40 (Nuclear hormone receptor family member nhr-40): (allele) WBPaper00032009
- nhr-49 (NR LBD domain-containing protein;Nuclear hormone receptor family member nhr-49): (allele) WBPaper00039781
- nhr-67 (Nuclear hormone receptor family member nhr-67): (allele) WBPaper00035106
- nipi-3 (Protein nipi-3): (allele) WBPaper00031666
- nsy-1 (Mitogen-activated protein kinase kinase kinase nsy-1;mitogen-activated protein kinase kinase kinase): (allele) WBPaper00035315
- paqr-2 (Adiponectin receptor protein): (allele) WBPaper00049467
- pcm-1 (Protein-L-isoaspartate O-methyltransferase): (allele) WBPaper00039785
- pdtf-1 (Permeability-Determining Transcription Factor): (RNAi) WBPaper00061724
- pfk-1.1 (ATP-dependent 6-phosphofructokinase 1): (RNAi) WBPaper00065341
- pmk-1 (Mitogen-activated protein kinase pmk-1): (allele) WBPaper00035315
- prmt-1 (Protein arginine N-methyltransferase 1): (allele) WBPaper00038379
- ptp-3 (Tyrosine-protein phosphatase Lar-like;protein-tyrosine-phosphatase): (allele) WBPaper00006110
- qid-6: (allele) WBPaper00006110
- R13H8.3 (ncRNA): (allele) WBPaper00052856
- R13H8.5 (ncRNA): (allele) WBPaper00052856
- R13H8.6: (allele) WBPaper00052856
- rpn-10 (26S proteasome non-ATPase regulatory subunit 4): (allele) WBPaper00049177
- sbp-1 (Processed sterol regulatory element binding protein sbp-1): (allele) WBPaper00036476
- sek-1 (Dual specificity mitogen-activated protein kinase kinase sek-1): (allele) WBPaper00035315; (RNAi) WBPaper00036653
- skn-1 (BZIP domain-containing protein;Protein skinhead-1): (allele) WBPaper00032399; (RNAi) WBPaper00024981; (RNAi) WBPaper00025235; 2 more
- taf-5 (Transcription initiation factor TFIID subunit 5): (RNAi) WBPaper00005725
- tax-2 (Cyclic nucleotide-binding domain-containing protein): (allele) WBPaper00003760
- tax-4 (Cyclic nucleotide-gated channel): (allele) WBPaper00003760
- tir-1 (ADP-ribosyl cyclase/cyclic ADP-ribose hydrolase;NAD(+) hydrolase tir-1;Sterile alpha and TIR motif-containing protein 1): (allele) WBPaper00035315
- tlf-1 (TATA box-binding protein-like 1): (RNAi) WBPaper00004352
- unc-3 (Transcription factor unc-3): (allele) WBPaper00061878
- vhl-1 (von Hippel-Lindau tumor suppressor homolog): (allele) WBPaper00036343
- zen-4 (Kinesin-like protein): (allele) WBPaper00024189

Further genes annotated to more specific terms (2):
- brf-1 (B-related factor 1)
- tbp-1 (TATA-box-binding protein)
